Organism: Rattus norvegicus
Source: Gene Ontology annotations
Aspect: biological process
Evidence codes: IBA biological aspect of ancestor; IEA electronic annotation; ISO sequence orthology; ISS sequence or structural similarity; TAS traceable author statement

Genes annotated directly (9):
- Aire (autoimmune regulator): acts upstream of or within, ISO | involved in, IEA; IBA
- Alox5 (arachidonate 5-lipoxygenase): involved in, ISS; ISO
- Fcgrt (Fc gamma receptor and transporter): involved in, TAS PMID:2911353
- Ifnb1 (interferon beta 1): acts upstream of or within, ISO | involved in, IBA
- Ifng (interferon gamma): acts upstream of or within, ISO | involved in, IBA
- Mef2c (myocyte enhancer factor 2C): involved in, ISS; ISO
- Tfe3 (transcription factor binding to IGHM enhancer 3): involved in, IEA; ISO
- Tfeb (transcription factor EB): involved in, IEA; ISO
- Tnfrsf21 (TNF receptor superfamily member 21): involved in, ISS; IBA; IEA; ISO

Genes annotated directly: involved in, IBA (9):
Ifna5 Ifna4l1 Ifna4 LOC120103159 Ifna1 Jchain Ifnk LOC120103158 Ifne

Genes annotated directly: acts upstream of or within, ISO (10):
- Bmi1 (BMI1 proto-oncogene, polycomb ring finger)
- Ccr2 (C-C motif chemokine receptor 2)
- Gata3 (GATA binding protein 3)
- Lta (lymphotoxin alpha)
- Notch1 (notch receptor 1)
- Notch2 (notch receptor 2)
- Rbpj (recombination signal binding protein for immunoglobulin kappa J region)
- Sh2d1a (SH2 domain containing 1A)
- Tnf (tumor necrosis factor)
- Traf3ip2 (Traf3 interacting protein 2)

Genes annotated directly: involved in, ISO (4):
- Foxj1 (forkhead box J1)
- Gpr183 (G protein-coupled receptor 183)
- RT1-Bb (RT1 class II, locus Bb)
- RT1-Db1 (RT1 class II, locus Db1)

Further genes annotated to more specific terms (190):
Adm, Ang, App, B2m, Bcl3, Bpifa1, Bpifa5, C1qa, C1qb, C1qc, C1r, C1s, C2, C3, C4a, C4b, C5, C5l1, C6, C7, C8a, C8b, C8g, C9, Calca,
Camp, Ccl1, Ccl11, Ccl12, Ccl17, Ccl19, Ccl2, Ccl20, Ccl21, Ccl24, Ccl25, Ccl27, Ccl28, Ccl3, Ccl4, Ccl5, Ccl6, Ccl7, Cd69, Cd81, Cfb, Cfd, Cfh, Cfhr1, Cfhr2,
Cfhr4, Cfi, Cfp, Colec10, Colec11, Cr1l, Cr2, Crp, Cst9l, Cstdc2, Cx3cl1, Cxcl1, Cxcl10, Cxcl11, Cxcl12, Cxcl13, Cxcl14, Cxcl2, Cxcl3, Cxcl6, Cxcl9, Dao, Defa24, Defa3, Defa31,
Defa5, Defa6, Defa8, Defa9, Defal1, Defb1, Defb14, Defb21, Defb22, Defb4, Defb43, Defb5, Dmbt1, Elane, ENSRNOG00000070986, Exo1, F2, F2rl1, Fam3a, Fam3d, Fau, Fcmr, Fcna, Fcnb, Fga,
Fgb, Galp, Gapdh, Gzmk, H2bc12, H2bc12l1, H2bc14, H2bc18, H2bc21, H2bc27, H2bc3, H2bc4, H2bc6, H2bc8, H2bc9, H2bcl1, H2bcl2, H3c13, H3c15, Hamp, Hist1h2bg, Hist1h2bo, Hist1h2bq, Hist3h2ba, Hmgn2,
Hrg, Hrgl1, Igg-2a, Igh-6, Il36rn, Klk5, Klk7, Krt1, Leap2, Lgals3, Lgals4, LOC100361866, LOC120097727, LOC134485743, Lpo, Ltf, Masp1, Masp2, Mbl1, Mbl2, Mmp7, Np4, Nppb, Npy, Pf4,
Pglyrp1, Pglyrp3, Pglyrp4, Pla2g1b, Pla2g6, Ppbp, Rarres2, Ratnp-3b, Reg1a, Reg3a, Reg3b, Reg3g, Rnase3, Rnase4, Rnase6, Rpl39, Rps19, S100a9, Semg1, Slpi, Spon2, Sprr2a, Tac1, Tf, Tslp,
Vip, Wap, Wfdc10a, Wfdc12, Wfdc15b, Wfdc16, Wfdc18, Wfdc2, Wfdc21, Wfdc3, Wfdc5, Wfdc9, Xcl1, Zp2, Zp3

GO term: humoral immune response
An immune response mediated through a body fluid.
Identifier: GO:0006959
Parent terms: is a immune response
Child terms with annotated genes: humoral immune response mediated by circulating immunoglobulin (21); complement activation (42); antimicrobial humoral response (148)
